# phototransduction, visible light

Organism: Bos taurus
Source: Gene Ontology annotations
Aspect: biological process
Evidence codes: IBA biological aspect of ancestor; IDA direct assay; IEA electronic annotation; ISS sequence or structural similarity

The sequence of reactions within a cell required to convert absorbed photons from visible light into a molecular signal. A visible light stimulus is electromagnetic radiation that can be perceived visually by an organism; for organisms lacking a visual system, this can be defined as light with a wavelength within the range 380 to 780 nm.

Genes annotated directly (6):
- GNAT1 (G protein subunit alpha transducin 1): involved in, IEA; IBA
- GNA11 (G protein subunit alpha 11): involved in, ISS (occurs in pinealocyte)
- RHO (rhodopsin): involved in, IDA PMID:22066464; IDA PMID:31300275; IDA PMID:9539726
- GNAT3 (G protein subunit alpha transducin 3): involved in, IBA
- PDE6C (phosphodiesterase 6C): involved in, ISS
- CHRM1 (cholinergic receptor muscarinic 1): involved in, ISS (occurs in pinealocyte)

Further genes annotated to more specific terms (1):
- GNAT2 (G protein subunit alpha transducin 2)

Identifier: GO:0007603
Synonyms: visual cascade; visual transduction
Parent terms: is a phototransduction; is a detection of visible light
Child terms with annotated genes: G protein-coupled opsin signaling pathway (4)
